microRNA set: CDK
Species: Homo sapiens
Database: miEAA, TransmiR Transcription factors precursor

microRNAs (2):
hsa-mir-449a hsa-mir-449b
